Organism: Homo sapiens
Source: Harmonizome dataset DisGeNET Gene-Disease Associations
Set type: disease
Association: gene-disease associations curated from genetic association studies
Measurement: genetic association by data aggregation from genome-wide association and other genetic association studies

Genes (200):
BAP1, APOE, SCN7A, ATN1, F9, SNRNP35, SPHK1, CD44, RANBP2, PTF1A, TSLP, LOC102723971, TRPC1, CCN2, PTK2B, CRP, CDK2, GOLPH3, ANXA5, TMED7, SLC39A6, TNFSF9, ADPRH, TYRP1, SLC9A3,
MMP9, LHCGR, ESR1, HSP90AA1, LAT, TNMD, PIK3CD, CACNA1E, CAV1, FASTK, TMED7-TICAM2, TICAM2, IL23A, VIP, CYP27A1, CYP19A1, CAV3, HSPA8, EGFR, SYP, CXCL8, VEGFA, CTSD, ING1, PRSS8,
BCL2, PRF1, APRT, ABCB4, TPPP, CMIP, CYLD, EZR, CD55, POMC, PSEN1, IL22, STAR, CAMP, PTHLH, CHRM3, PTEN, NSFL1C, ARFIP1, KIT, ZNRD2, NBAS, GLP1R, IFT172, IL1B,
WASF2, CYP11A1, CFTR, CASR, TPH2, ADCY6, THBS1, IFI27, PLEK, WARS1, TAPBP, MFAP1, NAGLU, PCYT1B, TSPO, HSPA4, FBXW7, CLEC11A, NLRP3, MBP, MS4A1, MAP1LC3A, CD9, HMGB1, TNF,
CD40LG, PRSS1, ANGPT1, WASF1, LOC102724197, ATP8B1, ESRRA, POU4F1, S100A4, FOXP2, TRAF3, ACE2, NT5E, PIK3CG, CHP1, SOD1, CNOT1, DUOX2, FLII, ALDH7A1, S100A8, ICAM1, PIK3CA, PYCARD, MBL2,
ACE, COX8A, CYP26A1, SLC6A16, AKT2, SPR, EFEMP2, ART5, CRLF2, TM7SF2, PIK3CB, SLC5A1, CYP2B6, IFNA13, KRT20, WASF3, CSF2, HSD17B1, ACKR1, CTBS, NPY, GPR39, IL6, XYLT2, CETP,
STS, LDLRAP1, NRSN1, CD81, LCN1, TF, ABO, IKBKB, FDX1, CKB, CAP1, DCTN6, DECR1, EVPL, LEP, TMED2, IDO1, ITGB1, ALB, DLG4, SEPTIN3, AKAP13, KLK3, HIVEP1, VPS54,
GLB1, FCGR3A, PPIL1, PHF12, PTH, CAVIN1, EGF, NTF4, PRG2, HSPD1, IFNA1, SERPINA3, BPIFB1, GGTLC1, ERBB2, NOD2, PSMD9, CTTNBP2, SUMF2, SPINK1, CHRM1, IL17A, APOB, ENO1, AKT1

Set: Cholera
A primary bacterial infectious disease that is described as an acute, diarrheal illness caused by infection of the intestine with the bacterium Vibrio cholerae, which is characterized by profuse watery diarrhea, vomiting, leg cramps, circulatory collapse and shock. (Human Disease Ontology, DOID_1498)
Link: https://www.disgenet.org/browser/0/1/0/C0008354
